SUMOylation of SUMOylation proteins
Rattus norvegicus, Reactome, Enrichment Map gene sets

Identifier: 10186337
Note: members projected from human orthologs

Genes (33):
Aaas, Ndc1, Nup107, Nup133, Nup153, Nup155, Nup160, Nup188, Nup205, Nup210, Nup214, Nup35, Nup37, Nup42, Nup43, Nup50, Nup54, Nup58, Nup62, Nup85, Nup88, Nup93, Nup98, Pias4, Pom121,
Rae1, Ranbp2, Sec13, Sumo1, Sumo2, Topors, Tpr, Ube2i
